calcineurin
Homo sapiens, Harmonizome dataset Phosphosite Textmining Biological Term Annotations

Set type: biological term
Association: protein-biological term associations by occurrence of biological term in abstracts of publications describing phosphosite on protein
Measurement: association by text-mining

Genes (97):
ACACA, AKT1, APP, ARPP21, ATP1A1, BAD, BCL10, BRAF, CACNA1C, CAMK2A, CAMK4, CARHSP1, CD3G, CDK9, CFL1, CREB1, CRTC2, CSNK1E, DNM1, DNM1L, DNM2, EGFR, EIF6, ETS1, FLNA,
GABRG2, GRIA1, GRIN1, GRIN2A, GSK3A, GSK3B, HTT, IKBKB, ITPR1, JUN, KCNB1, KCNIP3, KCNK18, KSR2, MAP3K5, MAP3K7, MAPK1, MAPK3, MAPRE3, MAPT, MEF2A, MEF2D, MTOR, MYOZ2, NFATC1,
NFATC2, NFATC3, NFATC4, NFKBIA, NFKBIB, NMT1, NOL3, NOS1, NOS3, PDPK1, PIP5K1C, PKD1, PLCG1, PLN, PPP1R1A, PPP1R1B, PPP3CA, PRKAA1, PRKCE, PTK2, PTK2B, PTPN5, PTPN7, PXN, RACK1,
RB1, RCAN1, RELA, RPS6, RPS6KA3, RPS6KB1, SCN2A, SDC4, SIK1, SLC12A3, SLC14A2, SNAP25, SRC, STIM1, STXBP1, SYN1, SYNJ1, TRPC3, TRPC6, TRPV1, WASF1, ZFHX3
